cytosol (GO:0005829)
Sus scrofa, miEAA, GO Annotations indirect mature

microRNAs (4):
ssc-miR-143-3p, ssc-miR-181d-5p, ssc-miR-150, ssc-miR-296-3p
